Organism: Mus musculus
Source: Enrichr library KOMP2 Mouse Phenotypes 2022
Set type: genes associated with a phenotype
Resource: https://www.mousephenotype.org/

Genes (10):
Acmsd, Ankrd13a, Cdh20, Ctso, Kcne2, Myl12b, Pdcd6ip, Ptpn18, Rrbp1, Slain2

Gene set: Decreased Circulating Bilirubin Level (MP:0005635)
